vitellogenesis
Gallus gallus, Gene Ontology annotations

The production of yolk. Yolk is a mixture of materials used for embryonic nutrition.

Identifier: GO:0007296
Synonyms: yolk formation; yolk production
Parent terms: is a cytoplasm organization; part of female gamete generation
Aspect: biological process
Evidence codes: IEA electronic annotation; IMP mutant phenotype

Genes annotated directly (2):
- PCK1 (phosphoenolpyruvate carboxykinase 1): involved in, IMP PMID:14653465; IEA
- PCK2 (phosphoenolpyruvate carboxykinase 2, mitochondrial): involved in, IMP PMID:14653465; IEA
